microRNA set: Mitochondrial Gene Expression
Species: Mus musculus
Database: miEAA, miRPathDB WikiPathways mature

microRNAs (5):
mmu-miR-10a-3p, mmu-miR-150-5p, mmu-miR-27a-5p, mmu-miR-344g-3p, mmu-miR-7a-5p
